abnormal thymus corticomedullary boundary morphology
Mus musculus (genes given as human orthologs), Harmonizome dataset MPO Gene-Phenotype Associations

any structural anomaly of the dense region demarcating the thymus medulla from the surrounding cortex that is characterized by numerous blood vessels (predominantly arterioles) with some perivascular connective tissue, mature and immature T lymphocytes, dendritic cells, variable numbers of perivascular B-lymphocytes and plasma cells; site of entry of bone marrow stem cells and exit of mature, functional T cells (Mammalian Phenotype Ontology, MP_0009543)

Link: http://www.informatics.jax.org/searches/Phat.cgi?id=MP:0009543
Set type: phenotype
Association: gene-phenotype associations from phenotyping studies of knockout mice
Measurement: association by various assays depending on phenotype

Genes (14):
- SOCS1 (suppressor of cytokine signaling 1)
- PIP (prolactin induced protein)
- PRKDC (protein kinase, DNA-activated, catalytic subunit)
- CACNB4 (calcium voltage-gated channel auxiliary subunit beta 4)
- MAP3K14 (mitogen-activated protein kinase kinase kinase 14)
- RECQL4 (RecQ like helicase 4)
- LAMA2 (laminin subunit alpha 2)
- ZMPSTE24 (zinc metallopeptidase STE24)
- BCL11B (BCL11 transcription factor B)
- RASSF5 (Ras association domain family member 5)
- CTSV (cathepsin V)
- NFKB2 (nuclear factor kappa B subunit 2)
- NCAPH2 (non-SMC condensin II complex subunit H2)
- RUNX1 (RUNX family transcription factor 1)
